Organism: Homo sapiens
Source: miEAA, miRTarBase mature

microRNAs (21):
- hsa-miR-2277-5p
- hsa-miR-1249-5p
- hsa-miR-3910
- hsa-miR-7112-5p
- hsa-miR-6797-5p
- hsa-miR-4479
- hsa-miR-6883-5p
- hsa-miR-9500
- hsa-miR-744-5p
- hsa-miR-6785-5p
- hsa-miR-148b-3p
- hsa-miR-149-3p
- hsa-miR-4699-5p
- hsa-miR-4728-5p
- hsa-miR-5582-5p
- hsa-miR-764
- hsa-miR-506-3p
- hsa-miR-3714
- hsa-miR-6825-5p
- hsa-miR-124-3p
- hsa-miR-552-3p

microRNA set: PNPLA2
